thiamine
Homo sapiens, DSigDB

Evidence: text mining of abstracts

Genes named with it (21):
- ALB (albumin): PMID 21819123, 23914634, 20861178, 20979353, 25022008, 20413516
- ATP1B1 (ATPase Na+/K+ transporting subunit beta 1): PMID 20471400, 21622748, 23602660, 23359690, 23475222
- ATP8A2 (ATPase phospholipid transporting 8A2): PMID 23584589, 23359690, 21552434, 19906644, 22559199, 21734329
- BBS9 (Bardet-Biedl syndrome 9): PMID 22279673, 22816281, 23416569, 22208089, 24645504, 24402241
- CASP3 (caspase 3): PMID 24452394, 20304817, 23274124, 20219672, 23462281
- CYREN (cell cycle regulator of NHEJ): PMID 20205089, 19844698, 20561934, 19857469, 21565430, 23696407
- DAND5 (DAN domain BMP antagonist family member 5): PMID 23989004, 24244374, 22218733, 24525018, 23274124
- DDR2 (discoidin domain receptor tyrosine kinase 2): PMID 23642734, 20674425, 21423705, 22803947, 21286325, 23960051
- DIANPH: PMID 20826743, 23285265, 20844429, 21528758, 22133652, 21335095
- GPX1 (glutathione peroxidase 1): PMID 24412011, 24178923, 23811105, 20304817, 19680705, 24968580
- INS (insulin): PMID 23715873, 23638106, 20880290, 20369223, 21977910, 22349551
- MPO (myeloperoxidase): PMID 21133105, 24434003, 23632005, 23197226, 20153961, 23886307
- PDC (phosducin): PMID 22404710, 23523314, 24034356, 24365210, 24956165, 22904058
- PRDX2 (peroxiredoxin 2): PMID 21848803, 20356887, 20471400, 22807026, 21622748, 23602660
- RHO (rhodopsin): PMID 22527094, 20182209, 20369223, 23638917, 24843471
- SLC19A3 (solute carrier family 19 member 3): PMID 23269813, 22194418, 22194418, 24166474, 19879271, 19879271
- SLC7A1 (solute carrier family 7 member 1): PMID 21502741, 24178923, 19563509, 23811105, 20304817, 24968580
- SOD1 (superoxide dismutase 1): PMID 22645655, 24434003, 23197226, 24956165, 24103804, 20304817
- TNFAIP1 (TNF alpha induced protein 1): PMID 22296250, 24069229, 23923113, 22585913, 22224871, 21053707
- TP53 (tumor protein p53): PMID 22218733, 23274124, 23893925, 23462281, 22385680
- VIPR1 (vasoactive intestinal peptide receptor 1): PMID 23642734, 23269813, 22194418, 22194418, 20427470, 21448333
